Disease: auriculocondylar syndrome 2B
Species: Homo sapiens
Database: GenCC gene-disease validity submissions
Identifier: MONDO:0957544

Genes (1):
- PLCB4 (phospholipase C beta 4): strong (autosomal recessive, PanelApp Australia) PMID:22560091 PMID:23315542
